Organism: Mus musculus
Source: miEAA, miRTarBase mature

microRNAs (3):
mmu-miR-129-5p, mmu-miR-3962, mmu-miR-547-3p

microRNA set: Ifitm10
